toxin metabolic process (GO:0009404)
Mus musculus, miEAA, GO Annotations indirect mature

microRNAs (17):
- mmu-miR-679-5p
- mmu-miR-329-3p
- mmu-miR-148a-3p
- mmu-miR-362-3p
- mmu-miR-1960
- mmu-miR-148b-3p
- mmu-miR-338-3p
- mmu-miR-3087-3p
- mmu-miR-3470b
- mmu-miR-320-3p
- mmu-miR-152-3p
- mmu-miR-1896
- mmu-miR-3473c
- mmu-miR-717
- mmu-miR-1950
- mmu-miR-3097-3p
- mmu-miR-340-5p
